Organism: Escherichia coli K-12
Source: Gene Ontology annotations
Aspect: molecular function
Evidence codes: IDA direct assay

Genes annotated directly (1):
- ytfQ (galactofuranose ABC transporter periplasmic binding protein): enables, IDA PMID:19744923

GO term: galactose binding
Binding to aldohexose galactose (galacto-hexose), a common constituent of many oligo- and polysaccharides.
Identifier: GO:0005534
Parent terms: is a monosaccharide binding
